GO term: striated muscle cell development
Species: Mus musculus
Database: Gene Ontology annotations
Description: The process whose specific outcome is the progression of a striated muscle cell over time, from its formation to the mature structure. Striated muscle cells contain fibers that are divided by transverse bands into striations, and cardiac and skeletal muscle are types of striated muscle.
Identifier: GO:0055002
Parent terms: is a muscle cell development; part of striated muscle cell differentiation
Child terms with annotated genes: myotube cell development (41); myofibril assembly (70); cardiac muscle cell development (80)
Aspect: biological process
Evidence codes: IDA direct assay; IEA electronic annotation; IGI genetic interaction; IMP mutant phenotype

Genes annotated directly (6):
- Dmd (dystrophin, muscular dystrophy): acts upstream of or within, IGI with Large1 PMID:23798567
- Bmp10 (bone morphogenetic protein 10): involved in, IEA
- Large1 (LARGE xylosyl- and glucuronyltransferase 1): acts upstream of or within, IDA PMID:23222475; IMP PMID:23222475; IGI with Dmd PMID:23798567
- Sdc1 (syndecan 1): involved in, IEA
- Lmod3 (leiomodin 3 (fetal)): involved in, IEA
- Ttn (titin): acts upstream of or within, IMP (occurs in soleus) PMID:16115818

Further genes annotated to more specific terms (159):
Acta1 Actc1 Actg1 Actn2 Adprhl1 Adra1a Adra1b Agt Agtr2 Akap13 Alpk2 Alpk3 Ang2 Ark2n Asb2 Atg5 Atg7 Bin3 Bmpr1a Cacna1s Camk2d Capn3 Casq1 Casq2 Cav2
Cav3 Cavin4 Ccnb1 Cdk1 Cfl2 Cflar Cntnap1 Cntnap2 Col6a1 Csrp1 Csrp2 Csrp3 Ctcf Cxadr Dcaf8 Dicer1 Dner Fhl2 Fhod3 Flii Flnc Gata4 Gpx1 Gsk3b Hdac2
Hey2 Hnrnpu Homer1 Igf1 Isl1 Itgb1 Kel Klhl40 Klhl41 Krt19 Krt8 Ldb3 Lmna Lmod1 Lmod2 Lrrc10 Maml1 Map2k4 Meis1 Met Mir208a Mir351 Mtor Mybpc1 Mybpc2
Mybpc3 Mybph Myh10 Myh11 Myh6 Myl2 Myl9 Mylk3 Mylk4 Myo18b Myocd Myod1 Myog Myom1 Myom2 Myom3 Myorg Myoz1 Myoz2 Myoz3 Mypn Naglu Neb Nebl Neurl2
Nfatc2 Nfatc3 Nkx2-5 Nkx2-6 Nppa Nrap P2rx2 Pdgfra Pdgfrb Pdlim5 Pgm5 Pitx2 Plec Pmp22 Popdc1 Popdc2 Ppp3ca Ppp3cb Prickle1 Prkar1a Prkg1 Prox1 Rcan1 Ryr1 Selenon
Sgcb Sgcd Shox2 Six4 Ski Slc8a1 Smo Smyd3 Sorbs2 Speg Spg11 Srf Stac3 Synpo2l Tbx18 Tbx3 Tbx5 Tcap Tmem182 Tmod1 Tmod2 Tmod3 Tmod4 Tnnt1 Tnnt2
Tnnt3 Tpm1 Trim63 Vegfa Wdr1 Wnt10b Xirp1 Xk Zmpste24
